Organism: Xenopus laevis
Source: Alliance of Genome Resources disease annotations
Evidence codes: IEA electronic annotation

Associated genes (9):
- chit1.S (chitinase 1 (chitotriosidase) S homeolog): marker via orthology, IEA based on CHIT1 (Hsa)
- dennd1b.L (DENN/MADD domain containing 1B L homeolog): implicated via orthology, IEA based on DENND1B (Hsa)
- dennd1b.S (DENN/MADD domain containing 1B S homeolog): implicated via orthology, IEA based on DENND1B (Hsa)
- pcdh1.L (protocadherin 1 L homeolog): implicated via orthology, IEA based on PCDH1 (Hsa)
- pcdh1.S (protocadherin 1 S homeolog): implicated via orthology, IEA based on PCDH1 (Hsa)
- pkdcc.2.L (protein kinase domain containing, cytoplasmic L homeolog): implicated via orthology, IEA based on PKDCC (Hsa)
- pkdcc.2.S (protein kinase domain containing, cytoplasmic S homeolog): implicated via orthology, IEA based on PKDCC (Hsa)
- pkdcc.L (protein kinase domain containing, cytoplasmic, gene 1 L homeolog): implicated via orthology, IEA based on PKDCC (Hsa)
- pkdcc.S (protein kinase domain containing, cytoplasmic, gene 1 S homeolog): implicated via orthology, IEA based on PKDCC (Hsa)

Further genes annotated to more specific terms (32):
- tacr1.S (tachykinin receptor 1 S homeolog)
- ptger2.L (prostaglandin E receptor 2 L homeolog)
- ptgfr.S (prostaglandin F receptor (FP) S homeolog)
- ptger3.L (prostaglandin E receptor 3 L homeolog)
- ptger4.S (prostaglandin E receptor 4 S homeolog)
- ptgir.L (prostaglandin I2 receptor L homeolog)
- fancc.L (FA complementation group C L homeolog)
- alox5.L (arachidonate 5-lipoxygenase L homeolog)
- ptgs2.S (prostaglandin-endoperoxide synthase 2S homeolog)
- ptger4.L (prostaglandin E receptor 4 L homeolog)
- alox5.S (arachidonate 5-lipoxygenase S homeolog)
- nos2.L (nitric oxide synthase 2 L homeolog)
- tbxa2r.L (thromboxane A2 receptor L homeolog)
- cacng6.L (calcium channel, voltage-dependent, gamma subunit 6 L homeolog)
- ptgfr.L (prostaglandin F receptor (FP) L homeolog)
- ptger2.S (prostaglandin E receptor 2 S homeolog)
- tbxa2r.S (thromboxane A2 receptor S homeolog)
- nos2.S (nitric oxide synthase 2 S homeolog)
- ccl5.S (chemokine (C-C motif) ligand 5 S homeolog)
- ptgs2.L (prostaglandin-endoperoxide synthase 2 L homeolog)
- gc.S (group-specific component (vitamin D binding protein) S homeolog)
- tbx21.S (T-box 21 S homeolog)
- ptger3.S (prostaglandin E receptor 3 S homeolog)
- tacr1.L (tachykinin receptor 1 L homeolog)
- tbx21.L (T-box 21 L homeolog)
- cysltr1.L (cysteinyl leukotriene receptor 1 L homeolog)
- cysltr1.S (cysteinyl leukotriene receptor 1 S homeolog)
- ltc4s.2.L (leukotriene C4 synthase, gene 2 L homeolog)
- tap2.L (transporter 2, ATP-binding cassette, sub-family B (MDR/TAP) L homeolog)
- ptgir.S (prostaglandin I2 receptor S homeolog)
- ccl5.L (chemokine (C-C motif) ligand 5 L homeolog)
- cacng6.S (calcium channel, voltage-dependent, gamma subunit 6 S homeolog)

Disease: intrinsic asthma
A chronic asthma that is triggered by factors not attributable to allergies.
Identifier: DOID:9360
Synonyms: non-atopic asthma
Parent terms: is a chronic asthma
Child terms with annotated genes: environmentally induced asthma (1); exercise-induced bronchoconstriction (7); aspirin-induced respiratory disease (27)
